Phosphatidylinositol Binding (GO:0035091)
Homo sapiens, Enrichr library GO Molecular Function 2026

Set type: genes annotated to a Gene Ontology molecular function
Resource: http://www.geneontology.org/

Genes (68):
AIDA, APPL1, APPL2, BCAS3, BLTP2, C2CD2L, CCDC88A, ESYT1, ESYT2, ESYT3, EXOC8, FCHO2, FES, FUZ, GRAMD2A, GRB7, HIP1, HIP1R, ING2, INTU, ITPR1, ITPR2, ITPR3, MAPT, MCF2L,
MITD1, MREG, MTM1, MYO1E, NCF1, NUMA1, PARD3, PARD3B, PASK, PHF12, PITPNA, PITPNB, PITPNC1, PITPNM1, PITPNM2, PLEKHF1, PLEKHF2, PXK, RAG2, SEPTIN12, SH3YL1, SLC9A3, SNX1, SNX12, SNX13,
SNX14, SNX16, SNX17, SNX18, SNX19, SNX2, SNX25, SNX27, SNX31, SNX33, SNX4, SNX5, SNX8, SNX9, TIPE3, TRPV1, TULP3, WDPCP
